Factor: STAT5A (signal transducer and activator of transcription 5A) (part 6 of 7)
Species: Homo sapiens
Database: GTRD 20.06
Method: at least one ChIP-seq meta-cluster of the factor in the promoter, -1000 to +100 bp from the transcription start site

Bound genes, continued:
OTUD6B OTUD6B-AS1 OTUD7A OTUD7B OTULIN OTULIN-DT OTX1 OTX2 OVGP1 OVOL1 OVOL1-AS1 OVOL2 OVOL3 OXA1L OXA1L-DT OXCT1 OXER1 OXNAD1 OXR1 OXSR1 P2RX1 P2RX4 P2RX5 P2RX5-TAX1BP3 P2RX6
P2RY1 P2RY11 P2RY12 P2RY14 P2RY6 P2RY8 P3H1 P3H2 P3H2-AS1 P3H3 P3H4 P4HA1 P4HA2 P4HA3 P4HB P4HTM PA2G4 PAAF1 PABIR1 PABIR2 PABPC1 PABPC1L PABPC4 PABPN1 PACC1
PACS1 PACS2 PACSIN2 PACSIN3 PADI2 PADI4 PAEP PAF1 PAFAH1B1 PAFAH1B2 PAFAH1B2P2 PAFAH1B3 PAFAH2 PAGE1 PAGE3 PAGE4 PAGR1 PAH PAICS PAIP1 PAIP2 PAIP2B PAK1 PAK2 PAK3
PAK4 PAK5 PALB2 PALLD PALM PALM3 PALMD PALS1 PAM PAM16 PAMR1 PAN2 PAN3 PANDAR PANK1 PANK1-AS1 PANK2 PANK3 PANK4 PANO1 PANX1 PANX3 PAOX PAPLN PAPOLA
PAPOLG PAPPA PAQR3 PAQR4 PAQR5 PAQR5-DT PAQR7 PAQR8 PARAIL PARD6A PARD6B PARD6G PARD6G-AS1 PARG PARGP1 PARK7 PARL PARN PARP1 PARP10 PARP12 PARP14 PARP15 PARP16 PARP2
PARP3 PARP6 PARP8 PARP9 PARPBP PARS2 PARVB PARVG PASK PATJ PATL2 PATZ1 PAWR PAWRP1 PAX3 PAX5 PAX6 PAX8 PAX8-AS1 PAXBP1 PAXBP1-AS1 PAXIP1 PAXIP1-DT PBDC1 PBK
PBLD PBRM1 PBX1 PBX1-AS1 PBX2 PBX3 PBX4 PBXIP1 PCARE PCAT4 PCBD1 PCBD2 PCBP1 PCBP1-AS1 PCBP2 PCBP3 PCBP4 PCCA PCCB PCDH1 PCDH11X PCDH12 PCDH18 PCDH7 PCDH9
PCDH9-AS2 PCDHB16 PCDHB3 PCDHGA10 PCDHGA11 PCDHGB1 PCDHGB2 PCDHGC3 PCDHGC5 PCED1A PCED1B PCED1B-AS1 PCED1CP PCF11 PCGF1 PCGF3 PCGF3-AS1 PCGF5 PCGF6 PCID2 PCIF1 PCK2 PCLAF PCLO PCM1
PCMT1 PCMTD1 PCNA PCNAP4 PCNT PCNX2 PCNX3 PCNX4 PCNX4-DT PCOLCE PCOLCE-AS1 PCOLCE2 PCOTH PCSK1 PCSK4 PCSK5 PCSK6 PCSK7 PCSK9 PCYOX1L PCYT1A PCYT2 PDAP1 PDCD1 PDCD10
PDCD11 PDCD1LG2 PDCD2 PDCD2L PDCD4 PDCD5 PDCD6 PDCD6IP PDCD6IPP1 PDCD6IPP2 PDCD7 PDCL PDCL2P2 PDCL3 PDE11A PDE1B PDE1C PDE2A PDE3B PDE4A PDE4B PDE4C PDE4D PDE4D-AS1 PDE4DIPP6
PDE6B PDE6D PDE7A PDE7B PDE7B-AS1 PDE8A PDF PDGFA PDGFA-DT PDGFD PDGFRA PDGFRB PDGFRL PDHA1 PDHB PDHX PDIA4 PDIA6 PDIK1L PDK1 PDK2 PDK3 PDK4 PDLIM1 PDLIM2
PDLIM4 PDLIM5 PDLIM7 PDP1 PDP2 PDPK1 PDPN PDPR PDPR2P PDRG1 PDSS1 PDSS2 PDX1 PDXK PDXP PDXP-DT PDYN-AS1 PDZD11 PDZD2 PDZD7 PDZD8 PDZD9 PDZK1IP1 PDZRN3 PEA15-AS1
PEAK1 PEAK3 PEAR1 PEBP4-AS1 PECAM1 PECR PEDS1 PEDS1-UBE2V1 PEG3 PELATON PELI3 PELO PELO-AS1 PELP1 PELP1-DT PEMT PEPD PER1 PER2 PER3 PES1 PES1P1 PET117 PEX1 PEX10
PEX11A PEX11B PEX11G PEX12 PEX13 PEX14 PEX16 PEX2 PEX26 PEX3 PEX39 PEX5 PEX6 PFAS PFDN1 PFDN2 PFDN4 PFDN6 PFKFB3 PFKFB3-AS1 PFKFB4 PFKL PFKM PFKP PFN1
PFN2 PGAM1 PGAM1P13 PGAM5 PGAP1 PGAP2 PGAP3 PGAP4 PGAP6 PGBD2 PGBD4 PGBD5 PGBDF PGD PGF PGGHG PGGT1B PGK1 PGLS PGLS-DT PGLYRP2 PGM1 PGM2 PGM2L1 PGM3
PGM5P2 PGP PGPEP1 PGPEP1L PGRMC1 PGRMC2 PGS1 PHACTR1 PHACTR2-AS1 PHACTR3 PHACTR4 PHAF1 PHAX PHB2 PHC1 PHC2 PHC3 PHF1 PHF10 PHF11 PHF12 PHF13 PHF14 PHF19 PHF20
PHF20L1 PHF21A PHF21B PHF23 PHF3 PHF5A PHF7 PHF8 PHIP PHKA2 PHKB PHKG1 PHKG2 PHLDA1 PHLDA2 PHLDA3 PHLDB1 PHLDB2 PHLDB3 PHLPP1 PHOSPHO1 PHOSPHO2 PHPT1 PHRF1 PHTF1
PHTF2 PHYH PHYHD1 PHYKPL PI16 PI4K2A PI4KA PI4KB PIAS1 PIAS2 PIAS3 PIAS4 PIBF1 PICALM PICART1 PICK1 PIDD1 PIERCE1 PIERCE2 PIEZO1 PIEZO1-AS1 PIEZO2 PIF1 PIGB PIGBOS1
PIGF PIGG PIGH PIGK PIGL PIGN PIGO PIGO-AS1 PIGP PIGQ PIGR PIGS PIGT PIGU PIGV PIGW PIGX PIH1D1 PIH1D2 PIK3AP1 PIK3C2A PIK3C2B PIK3C3 PIK3CA PIK3CA-DT
PIK3CB PIK3CD PIK3CD-AS1 PIK3CG PIK3IP1 PIK3R1 PIK3R2 PIK3R3 PIK3R4 PIK3R5 PIK3R5-DT PIKFYVE PILRA PIM1 PIM2 PIM3 PIMREG PIN1 PIN1-DT PINK1 PINLYP PINX1 PIP4K2A PIP4K2B PIP4K2C
PIP4P1 PIP4P2 PIP5K1A PIP5K1C PIP5KL1 PIPOX PIR PIRAT1 PISD PITHD1 PITPNA PITPNA-AS1 PITPNB PITPNC1 PITPNM1 PITPNM2 PITPNM2-AS1 PITRM1 PITX1 PITX2 PITX3 PIWIL1 PIWIL2 PIWIL4 PJA1
PJA2 PJVK PKD1 PKD1L2 PKD1L3 PKD2 PKD2L2 PKDCC PKIB PKM PKMYT1 PKN1 PKN2 PKN3 PKNOX1 PKP2 PKP4 PLA2G12A PLA2G15 PLA2G1B PLA2G2D PLA2G4C PLA2G4D PLA2G6 PLAA
PLAAT3 PLAAT5 PLAC8 PLAC9 PLAG1 PLAGL1 PLAGL2 PLAT PLAU PLAUR PLB1 PLCB2 PLCB3 PLCD1 PLCD3 PLCD4 PLCE1-AS1 PLCG1 PLCH1 PLCH2 PLCL2 PLCXD1 PLCXD2 PLD1 PLD2
PLD3 PLD6 PLEC PLEK PLEKHA1 PLEKHA2 PLEKHA3 PLEKHA4 PLEKHA6 PLEKHA7 PLEKHA8 PLEKHA8P1 PLEKHB1 PLEKHB2 PLEKHF1 PLEKHF2 PLEKHG1 PLEKHG2 PLEKHG3 PLEKHG4 PLEKHG4B PLEKHG5 PLEKHG6 PLEKHH1 PLEKHH2
PLEKHH3 PLEKHJ1 PLEKHM1 PLEKHM3 PLEKHN1 PLG PLGRKT PLIN1 PLIN2 PLIN3 PLK1 PLK2 PLK3 PLK4 PLOD1 PLOD2 PLOD3 PLP1 PLP2 PLPBP PLPP1 PLPP2 PLPP4 PLPP5 PLPP6
PLPPR2 PLPPR3 PLRG1 PLS1 PLSCR1 PLSCR2 PLSCR3 PLSCR4P1 PLTP PLVAP PLXDC1 PLXDC2 PLXNA2 PLXNB1 PLXNB2 PLXNB3 PLXNC1 PLXND1 PM20D1 PMAIP1 PMCH PMEL PMEPA1 PMFBP1 PML
PMM1 PMPCA PMPCB PMS1 PMS2 PMS2CL PMS2P3 PMS2P4 PMVK PNCK PNISR PNKD PNKP PNLIPRP1 PNMA3 PNMA8C PNMT PNN PNO1 PNOC PNPLA2 PNPLA3 PNPLA6 PNPLA7 PNPLA8
PNPO PNPT1 PNRC1 PNRC1-DT PNRC2 POC1A POC1B-GALNT4 POC5 PODNL1 PODXL POFUT1 POFUT2 POFUT3 POFUT4 POGLUT1 POGLUT2 POGLUT3 POGZ POLA1 POLA2 POLB POLD1 POLD2 POLD3 POLD4
POLDIP2 POLDIP3 POLE POLE2 POLE3 POLE4 POLG POLG-DT POLG2 POLH POLI POLK POLL POLM POLQ POLR1A POLR1B POLR1C POLR1E POLR1F POLR1G POLR1H POLR1HASP POLR2B POLR2C
POLR2D POLR2E POLR2F POLR2F-AS1 POLR2G POLR2H POLR2I POLR2J POLR2J3-UPK3BL2 POLR2J4 POLR2K POLR2L POLR2M POLR3A POLR3B POLR3C POLR3D POLR3E POLR3F POLR3G POLR3GL POLR3K POLRMT POLRMTP2 POM121
POM121C POM121L9P POMGNT1 POMGNT2 POMK POMP POMT1 POMT2 PON1 POP1 POP4 POP5 POP7 POPDC1 POPDC1-AS1 POPDC2 POPDC3 POR POSTN POT1 POU2AF1 POU2F1 POU2F2 POU2F3 POU2F3-AS1
POU3F2 POU4F1 POU4F3 POU5F2 POU6F2 PPA1 PPA2 PPAN PPAN-P2RY11 PPARD PPARG PPARGC1A PPARGC1B PPAT PPBPP1 PPCDC PPDPF PPDPFL PPEF1 PPFIA1 PPFIA2 PPFIA2-AS1 PPFIA3 PPFIA4 PPFIBP1
PPFIBP2 PPHLN1 PPIA PPIAP26 PPIAP32 PPIAP52 PPIB PPID PPIE PPIEL PPIF PPIH PPIL2 PPIL3 PPIL4 PPIL6 PPIP5K2 PPM1A PPM1AP1 PPM1B PPM1D PPM1F PPM1G PPM1H PPM1J
PPM1K PPM1K-DT PPM1L PPM1M PPM1N PPME1 PPOX PPP1CA PPP1CB PPP1CC PPP1R10 PPP1R11 PPP1R12A PPP1R12A-AS1 PPP1R12C PPP1R13B PPP1R13L PPP1R14B PPP1R14B-AS1 PPP1R14C PPP1R15A PPP1R15B PPP1R16A PPP1R16B PPP1R17
PPP1R18 PPP1R1A PPP1R1C PPP1R2 PPP1R21 PPP1R2B PPP1R35 PPP1R35-AS1 PPP1R36 PPP1R37 PPP1R3A PPP1R3B PPP1R3D PPP1R3E PPP1R3F PPP1R42 PPP1R7 PPP1R8 PPP1R9B PPP2CA PPP2CB PPP2R1A PPP2R1B PPP2R2A PPP2R2B
PPP2R2C PPP2R2D PPP2R3B PPP2R3C PPP2R5A PPP2R5B PPP2R5C PPP2R5CP PPP2R5D PPP2R5E PPP3CA PPP3CA-DT PPP3CB PPP3CB-AS1 PPP3CC PPP3R1 PPP4C PPP4R1 PPP4R3A PPP4R3B PPP4R3B-DT PPP4R4 PPP5C PPP5D1P PPP6C
PPP6R1 PPP6R2 PPP6R3 PPRC1 PPT1 PPTC7 PPWD1 PQBP1 PRADC1 PRAF2 PRAM1 PRAME PRAME-AS PRAMEF20 PRAMEF31P PRAMEF35P PRANCR PRC1 PRCC PRCD PRCP PRDM1 PRDM10 PRDM10-DT PRDM11
PRDM12 PRDM13 PRDM15 PRDM16-DT PRDM2 PRDM4 PRDM5 PRDM6 PRDM8 PRDX1 PRDX2 PRDX3 PRDX4 PRDX5 PRDX6 PREB PRECSIT PRELID1 PRELID2 PRELID3A PRELID3B PRELID3BP5 PREP-AS1 PREPL PREX1
PRF1 PRG3 PRICKLE1 PRICKLE2-AS3 PRICKLE4 PRIM2 PRIMPOL PRKAA1 PRKAB1 PRKAB1-AS1 PRKAB2 PRKACA PRKACB PRKAG1 PRKAG2 PRKAG3 PRKAR1A PRKAR1B PRKAR1B-AS2 PRKAR2A-AS1 PRKAR2B PRKCB PRKCD PRKCE PRKCG
PRKCH PRKCH-AS1 PRKCI PRKCQ PRKCQ-AS1 PRKCSH PRKCZ PRKD1 PRKD2 PRKD3 PRKD3-DT PRKDC PRKRA PRKRIP1 PRLH PRLR PRMT1 PRMT2 PRMT2IP PRMT3 PRMT5 PRMT6 PRMT7 PRMT9 PRND
PRNP PRNT PRO1804 PROC PROCA1 PROCR PRODHLP PROK2 PROM1 PRORP PRORSD1P PROS1 PROSER1 PROSER2 PROSER2-AS1 PROSER3 PROZ PRP4K PRPF18 PRPF19 PRPF3 PRPF31 PRPF38B PRPF39 PRPF39-DT
PRPF4 PRPF40A PRPF40B PRPF6 PRPF8 PRPH PRPS2 PRPSAP1 PRPSAP2 PRR11 PRR12 PRR13 PRR14 PRR14L PRR15 PRR19 PRR20G PRR23B PRR29 PRR3 PRR32 PRR35 PRR4 PRR5 PRR5-ARHGAP8
PRR5L PRR7 PRRC1 PRRC2A PRRC2B PRRC2C PRRG2 PRRG4 PRRT2 PRRT3 PRRT4 PRSS16 PRSS21 PRSS22 PRSS27 PRSS29P PRSS30P PRSS36 PRSS38 PRSS51 PRSS54 PRSS57 PRSS59P PRTFDC1 PRTG
PRTN3 PRUNE1 PRUNE2 PRX PRXL2B PRXL2C PSAP PSAT1 PSCA PSD PSD2 PSD2-AS1 PSD3 PSD3-AS1 PSD4 PSEN1 PSEN2 PSENEN PSG10P PSG11 PSG4 PSG5 PSG6 PSG7 PSG8
PSIP1 PSKH1 PSKH2 PSMA1 PSMA2 PSMA4 PSMA5 PSMA6 PSMA7 PSMA8 PSMB1 PSMB10 PSMB2 PSMB3 PSMB4 PSMB5 PSMB6 PSMB7 PSMB8 PSMB8-AS1 PSMB9 PSMC1 PSMC2 PSMC3 PSMC3IP
PSMC4 PSMC5 PSMC6 PSMD1 PSMD10 PSMD11 PSMD12 PSMD13 PSMD14 PSMD14-DT PSMD2 PSMD3 PSMD4 PSMD5 PSMD6 PSMD7 PSMD7-DT PSMD8 PSMD9 PSME2 PSME2P1 PSME2P2 PSME3 PSME3IP1 PSME4
PSMF1 PSMG1 PSMG2 PSMG3 PSMG3-AS1 PSMG4 PSORS1C1 PSPC1 PSPH PSRC1 PSTK PSTPIP1 PTBP1 PTBP3 PTCD1 PTCD2 PTCD3 PTCH1 PTCH2 PTCSC3 PTDSS1 PTDSS2 PTEN PTER PTGDR
PTGER4 PTGES2 PTGES2-DT PTGES3 PTGES3L PTGES3L-AARSD1 PTGFR PTGIR PTGR2 PTGR3 PTH1R PTHLH PTK2 PTK2B PTK6 PTK7 PTMA PTMS PTOV1 PTOV1-AS1 PTP4A1 PTP4A2 PTP4A3 PTPA PTPDC1
PTPN11 PTPN12 PTPN13 PTPN18 PTPN2 PTPN20 PTPN22 PTPN23 PTPN23-DT PTPN4 PTPN6 PTPN7 PTPN9 PTPRA PTPRC PTPRD PTPRE PTPRF PTPRG PTPRH PTPRJ PTPRK PTPRN PTPRO PTPRR
PTPRS PTPRT PTPRT-AS1 PTPRU PTRH1 PTRH2 PTRHD1 PTS PTTG1 PTTG1IP PTTG2 PUF60 PUM1 PUM2 PUM3 PURA PURB PURPL PUS10 PUS3 PUS7 PUS7L PUSL1 PVALB PVALEF
PVR PVT1 PWP1 PWWP2A PWWP3A PXDN PXDNL PXK PXMP2 PXMP4 PXN PXN-AS1 PXT1 PXYLP1 PYCARD PYCARD-AS1 PYCR1 PYCR2 PYCR3 PYDC1 PYGB PYGM PYM1 PYROXD1 PYURF
QARS1 QKI QNG1 QPCT QPCTL QPRT QRICH1 QRICH2 QSER1 QSOX1 QTGAL QTMAN QTRT1 QTRT2 R3HCC1 R3HCC1L R3HDM1 R3HDM2 R3HDM2-DT R3HDM4 RAB10 RAB11A RAB11B RAB11B-AS1 RAB11FIP1
RAB11FIP2 RAB11FIP3 RAB11FIP5 RAB14 RAB17-DT RAB18 RAB1A RAB1B RAB20 RAB22A RAB23 RAB24 RAB25 RAB26 RAB27A RAB27B RAB29 RAB2A RAB2B RAB30 RAB30-DT RAB33A RAB33B RAB33B-AS1 RAB37
RAB39A RAB3A RAB3C RAB3D RAB3GAP1 RAB3GAP2 RAB3IL1 RAB40A RAB40C RAB44 RAB4B RAB5A RAB5B RAB5C RAB5IF RAB6A RAB7A RAB7B RAB8A RAB8B RABAC1 RABEP1 RABEP2 RABEPK RABGAP1L
RABGAP1L-DT RABGEF1 RABGGTA RABGGTB RABIF RABL3 RABL6 RAC1 RAC2 RAC3 RACGAP1 RACK1 RACK1P3 RAD1 RAD17 RAD18 RAD21 RAD23A RAD23B RAD50 RAD51 RAD51-AS1 RAD51AP1 RAD51B RAD51C
RAD51D RAD52 RAD54B RAD54L RAD9A RAD9B RADIL RAE1 RAET1E RAET1E-AS1 RAET1K RAET1L RAF1 RAG1 RAI1 RALA RALB RALBP1 RALGAPA1 RALGAPA2 RALGAPB RALGDS RALGPS1 RALY RAMAC
RAMP1 RAN RANBP1 RANBP10 RANBP17 RANBP2 RANBP3 RANBP3-DT RANBP6 RANBP9 RANGAP1 RANGRF RANP9 RAP1A RAP1B RAP1GAP RAP1GAP2 RAP1GDS1 RAP2A RAP2B RAP2C RAP2C-AS1 RAPGEF1 RAPGEF2 RAPGEF3
RAPGEF5 RAPGEF6 RAPGEFL1 RAPH1 RARA RARG RARRES1 RARRES2P5 RARS1 RARS2 RASA1 RASA2 RASA2-IT1 RASA3 RASAL1 RASAL2 RASAL2-AS1 RASD1 RASD2 RASGEF1A RASGEF1B RASGEF1C RASGRF1 RASGRF2 RASGRP1
RASGRP2 RASGRP3 RASGRP4 RASIP1 RASL10A RASL11A RASL12 RASSF1 RASSF1-AS1 RASSF2 RASSF3 RASSF3-AS1 RASSF4 RASSF5 RASSF7 RASSF8 RASSF8-AS1 RASSF9 RAVER1 RAVER2 RB1 RB1-DT RB1CC1 RBAK RBAK-RBAKDN
RBBP4 RBBP5 RBBP6 RBBP7 RBBP8 RBBP9 RBCK1 RBFA RBFOX1 RBFOX2 RBFOX3 RBIS RBKS RBL1 RBL2 RBM10 RBM12B RBM12B-AS1 RBM12B-DT RBM14 RBM14-RBM4 RBM15 RBM15-AS1 RBM15B RBM17
RBM18 RBM20 RBM22 RBM23 RBM25 RBM26 RBM26-AS1 RBM27 RBM27-POU4F3 RBM28 RBM3 RBM33 RBM33-DT RBM34 RBM38 RBM39 RBM4 RBM42 RBM43 RBM47 RBM48 RBM4B RBM5 RBM6 RBM7
RBM8A RBMS1 RBMS2 RBMS3 RBMX RBMX2 RBMXL1 RBMY2SP RBP2 RBP3 RBPJ RBPMS RBSN RBX1 RC3H1 RC3H1-DT RC3H2 RCAN1 RCAN2 RCAN2-DT RCAN3 RCBTB1 RCBTB2 RCC1 RCC1L
RCC2 RCC2-AS1 RCE1 RCHY1 RCL1 RCN1 RCN2 RCN3 RCOR1 RCOR3 RCSD1 RDH10 RDH10-AS1 RDH13 RDH14 RDH5 RDM1 RDM1P5 RDX REC8 RECQL RECQL4 RECQL5 REDIC1 REEP1
REEP2 REEP3 REEP4 REEP5 REEP6 REG3A REG4 REL REL-DT RELA RELB RELCH RELL1 RELL2 RELT REM1 REPIN1 REPS1 RER1 RERE RESF1 RETREG2 RETREG3 RETSAT REV1
REV3L REX1BD REXO1 REXO2 REXO4 REXO5 RFC1 RFC2 RFC3 RFC5 RFESD RFFL RFK RFNG RFT1 RFTN1 RFWD3 RFX1 RFX2 RFX2-AS1 RFX3 RFX5 RFX5-AS1 RFX8 RFXANK
RFXAP RGCC RGL1 RGL2 RGL4 RGMA RGMB RGMB-AS1 RGS1 RGS10 RGS12 RGS14 RGS16 RGS17 RGS18 RGS20 RGS22 RGS3 RGS5 RGS6 RGS7 RGS9 RGS9BP RGSL1 RHAG
RHBDD1 RHBDD2 RHBDD3 RHBDF1 RHBDF2 RHBDL1 RHBDL2 RHBDL3 RHCE RHD RHEB RHEBL1 RHEX RHNO1 RHOA RHOB RHOBTB1 RHOBTB2 RHOBTB2-AS1 RHOBTB3 RHOC RHOF RHOG RHOH RHOJ
RHOQ RHOQ-AS1 RHOT1 RHOT2 RHOXF1-AS1 RHPN1 RHPN1-AS1 RIBC1 RIBC2 RIC1 RIC8A RIC8B RICTOR RIDA RIF1 RILP RILPL2 RIMBP2 RIMKLB RIMOC1 RIMS2 RIMS3 RIN1 RIN2 RIN3
RING1 RINL RINT1 RIOK1 RIOK2 RIOK3 RIOX1 RIOX2 RIPK1 RIPK2 RIPOR1 RIPOR2 RIPOR3 RIPOR3-AS1 RIT1 RITA1 RLF RLIG1 RLIM RMC1 RMDN1 RMDN2 RMDN3 RMI1 RMI2
RMND1 RMND5B RMP24 RMP64 RMRP RMST RN7SK RN7SKP10 RN7SKP104 RN7SKP105 RN7SKP11 RN7SKP114 RN7SKP123 RN7SKP125 RN7SKP127 RN7SKP14 RN7SKP141 RN7SKP142 RN7SKP157 RN7SKP168 RN7SKP175 RN7SKP178 RN7SKP179 RN7SKP190 RN7SKP192
RN7SKP205 RN7SKP226 RN7SKP238 RN7SKP239 RN7SKP252 RN7SKP259 RN7SKP265 RN7SKP286 RN7SKP289 RN7SKP4 RN7SKP46 RN7SKP62 RN7SKP64 RN7SKP66 RN7SKP68 RN7SKP7 RN7SKP72 RN7SKP80 RN7SKP9 RN7SL1 RN7SL113P RN7SL116P RN7SL126P RN7SL12P RN7SL135P
RN7SL153P RN7SL159P RN7SL160P RN7SL168P RN7SL170P RN7SL178P RN7SL182P RN7SL2 RN7SL201P RN7SL203P RN7SL209P RN7SL211P RN7SL215P RN7SL217P RN7SL231P RN7SL23P RN7SL251P RN7SL255P RN7SL267P RN7SL282P RN7SL288P RN7SL294P RN7SL303P RN7SL30P RN7SL320P
RN7SL322P RN7SL328P RN7SL334P RN7SL337P RN7SL338P RN7SL346P RN7SL363P RN7SL368P RN7SL369P RN7SL380P RN7SL38P RN7SL392P RN7SL415P RN7SL430P RN7SL434P RN7SL435P RN7SL443P RN7SL455P RN7SL461P RN7SL472P RN7SL473P RN7SL479P RN7SL481P RN7SL492P RN7SL521P
RN7SL523P RN7SL525P RN7SL555P RN7SL558P RN7SL575P RN7SL583P RN7SL58P RN7SL592P RN7SL600P RN7SL610P RN7SL635P RN7SL63P RN7SL646P RN7SL649P RN7SL650P RN7SL653P RN7SL663P RN7SL665P RN7SL66P RN7SL684P RN7SL685P RN7SL689P RN7SL692P RN7SL698P RN7SL713P
RN7SL751P RN7SL756P RN7SL75P RN7SL766P RN7SL769P RN7SL78P RN7SL792P RN7SL819P RN7SL826P RN7SL832P RN7SL841P RN7SL842P RN7SL868P RNA5-8SP5 RNA5SP116 RNA5SP118 RNA5SP124 RNA5SP143 RNA5SP146 RNA5SP152 RNA5SP158 RNA5SP166 RNA5SP174 RNA5SP18 RNA5SP180
RNA5SP186 RNA5SP192 RNA5SP195 RNA5SP20 RNA5SP206 RNA5SP21 RNA5SP24 RNA5SP242 RNA5SP243 RNA5SP249 RNA5SP259 RNA5SP261 RNA5SP266 RNA5SP27 RNA5SP278 RNA5SP279 RNA5SP283 RNA5SP298 RNA5SP323 RNA5SP324 RNA5SP326 RNA5SP334 RNA5SP336 RNA5SP347 RNA5SP350
RNA5SP352 RNA5SP357 RNA5SP358 RNA5SP360 RNA5SP368 RNA5SP371 RNA5SP375 RNA5SP383 RNA5SP387 RNA5SP388 RNA5SP390 RNA5SP415 RNA5SP432 RNA5SP433 RNA5SP434 RNA5SP436 RNA5SP456 RNA5SP462 RNA5SP464 RNA5SP469 RNA5SP478 RNA5SP490 RNA5SP493 RNA5SP501 RNA5SP56
RNA5SP71 RNA5SP72 RNA5SP85 RNA5SP89 RNA5SP95 RNA5SP96 RNASE12 RNASE2 RNASE3 RNASE4 RNASEH1 RNASEH1-DT RNASEH2A RNASEH2C RNASEK RNASEK-C17orf49 RNASEL RNASET2 RND1 RND2 RND3 RNF10 RNF103 RNF103-CHMP3 RNF11
RNF111 RNF113A RNF114 RNF115 RNF121 RNF122 RNF123 RNF126 RNF13 RNF130 RNF135 RNF138 RNF139 RNF139-DT RNF14 RNF141 RNF145 RNF149 RNF150 RNF152 RNF157 RNF157-AS1 RNF166 RNF167 RNF168
RNF169 RNF170 RNF181 RNF182 RNF185 RNF187 RNF19A RNF19B RNF2 RNF20 RNF207 RNF212 RNF213 RNF213-AS1 RNF214 RNF215 RNF216 RNF216-IT1 RNF216P1 RNF217 RNF220 RNF222 RNF223 RNF224 RNF225
RNF227 RNF25 RNF26 RNF31 RNF32 RNF32-DT RNF34 RNF38 RNF39 RNF4 RNF40 RNF41 RNF43 RNF44 RNF6 RNF7 RNFT2 RNGTT RNH1 RNMT RNPC3 RNPC3-DT RNPEP RNPEPL1 RNU1-1
RNU1-108P RNU1-134P RNU1-148P RNU1-155P RNU1-19P RNU1-33P RNU1-52P RNU1-65P RNU1-67P RNU1-70P RNU1-91P RNU1-94P RNU105C RNU11 RNU12 RNU2-17P RNU2-2 RNU2-21P RNU2-25P RNU2-32P RNU2-34P RNU2-37P RNU2-49P RNU2-50P RNU2-52P
RNU2-6P RNU2-71P RNU4-1 RNU4-15P RNU4-2 RNU4-36P RNU4-38P RNU4-57P RNU4-67P RNU4-71P RNU4-83P RNU4-84P RNU4-92P RNU4ATAC RNU4ATAC17P RNU5A-1 RNU5A-8P RNU5B-1 RNU5B-4P RNU5D-1 RNU5E-1 RNU5E-3P RNU5E-4P RNU5E-6P RNU5F-1
RNU5F-7P RNU6-1 RNU6-1013P RNU6-1021P RNU6-1039P RNU6-1041P RNU6-1055P RNU6-107P RNU6-1083P RNU6-1086P RNU6-1093P RNU6-1095P RNU6-110P RNU6-1110P RNU6-1115P RNU6-1123P RNU6-1125P RNU6-1129P RNU6-112P RNU6-1143P RNU6-1150P RNU6-1156P RNU6-1157P RNU6-1160P RNU6-1175P
RNU6-1176P RNU6-118P RNU6-1190P RNU6-1198P RNU6-1211P RNU6-1213P RNU6-1216P RNU6-1223P RNU6-1227P RNU6-1236P RNU6-1238P RNU6-1241P RNU6-1243P RNU6-1252P RNU6-1257P RNU6-1258P RNU6-1262P RNU6-1271P RNU6-1274P RNU6-1289P RNU6-128P RNU6-1298P RNU6-1306P RNU6-1327P RNU6-148P
RNU6-155P RNU6-163P RNU6-169P RNU6-170P RNU6-171P RNU6-180P RNU6-195P RNU6-2 RNU6-201P RNU6-204P RNU6-218P RNU6-221P RNU6-225P RNU6-230P RNU6-254P RNU6-282P RNU6-296P RNU6-306P RNU6-328P RNU6-332P RNU6-345P RNU6-348P RNU6-371P RNU6-373P RNU6-384P
RNU6-397P RNU6-416P RNU6-432P RNU6-433P RNU6-444P RNU6-450P RNU6-468P RNU6-490P RNU6-508P RNU6-524P RNU6-526P RNU6-532P RNU6-533P RNU6-541P RNU6-543P RNU6-547P RNU6-553P RNU6-562P RNU6-586P RNU6-597P RNU6-610P RNU6-62P RNU6-639P RNU6-643P RNU6-644P
RNU6-649P RNU6-650P RNU6-653P RNU6-672P RNU6-673P RNU6-679P RNU6-680P RNU6-696P RNU6-703P RNU6-713P RNU6-719P RNU6-732P RNU6-737P RNU6-741P RNU6-760P RNU6-777P RNU6-778P RNU6-78P RNU6-797P RNU6-8 RNU6-800P RNU6-819P RNU6-830P RNU6-841P RNU6-842P
RNU6-84P RNU6-859P RNU6-861P RNU6-878P RNU6-883P RNU6-887P RNU6-897P RNU6-9 RNU6-902P RNU6-910P RNU6-913P RNU6-917P RNU6-919P RNU6-923P RNU6-928P RNU6-92P RNU6-930P RNU6-947P RNU6-951P RNU6-970P RNU6-983P RNU6-984P RNU6-992P RNU6-993P RNU6ATAC
RNU6ATAC20P RNU6ATAC32P RNU6ATAC34P RNU6ATAC7P RNU7-1 RNU7-103P RNU7-134P RNU7-13P RNU7-181P RNU7-19P RNU7-26P RNU7-27P RNU7-34P RNU7-55P RNU7-60P RNU7-74P RNU7-7P RNU7-87P RNVU1-1 RNVU1-14 RNVU1-19 RNVU1-2 RNVU1-21 RNVU1-22 RNVU1-26
RNVU1-27 RNVU1-28 RNVU1-2A RNVU1-3 RNVU1-31 RNVU1-32 RNVU1-4 RNVU1-6 RNY1P10 RNY1P11 RNY3 RNY3P11 RNY3P2 RNY4 RNY4P17 RNY4P34 RNY4P7 RO60 ROBO2 ROBO3 ROCK1 ROCK2 ROGDI ROM1 ROMO1
ROPN1L ROR1 ROR2 RORA RORA-AS1 RORB RORC RP1 RP2 RP9P RPA1 RPA3 RPAIN RPAP1 RPAP2 RPAP3 RPF2 RPGR RPGRIP1 RPGRIP1L RPH3A RPH3AL RPH3AL-AS1 RPIA RPL10
RPL10A RPL10P17 RPL10P7 RPL10P8 RPL11 RPL11P1 RPL12 RPL12P24 RPL13 RPL13A RPL13AP22 RPL13P5 RPL14 RPL14P6 RPL15 RPL15P3 RPL17 RPL17-C18orf32 RPL17P2 RPL17P41 RPL17P47 RPL17P52 RPL18 RPL18A RPL18P2
RPL19 RPL19P14 RPL19P5 RPL19P9 RPL21 RPL21P12 RPL21P125 RPL21P126 RPL21P32 RPL21P55 RPL21P68 RPL21P7 RPL21P86 RPL21P91 RPL21P94 RPL21P97 RPL22 RPL22L1 RPL23 RPL23A RPL23AP18 RPL23AP23 RPL23AP5 RPL23AP51 RPL23AP72
RPL23AP74 RPL23AP75 RPL23AP77 RPL23AP79 RPL23AP8 RPL24 RPL26 RPL26L1 RPL26L1-AS1 RPL26P11 RPL26P19 RPL26P25 RPL26P28 RPL26P31 RPL26P34 RPL27 RPL27A RPL27AP4 RPL27P4 RPL27P5 RPL28 RPL29 RPL29P35 RPL3 RPL30
RPL30P12 RPL30P13 RPL31 RPL31P16 RPL31P20 RPL31P26 RPL31P34 RPL31P38 RPL31P4 RPL31P46 RPL31P52 RPL31P54 RPL31P59 RPL31P61 RPL32 RPL32P1 RPL32P23 RPL32P27 RPL32P3 RPL32P32 RPL34 RPL34-DT RPL34P17 RPL34P22 RPL34P3
RPL34P32 RPL34P4 RPL35 RPL35A RPL35AP10 RPL35AP15 RPL36 RPL36A RPL36A-HNRNPH2 RPL36AL RPL36AP37 RPL36AP47 RPL36P11 RPL37 RPL37A RPL37A-DT RPL37AP4 RPL37P15 RPL37P7 RPL38 RPL39 RPL39L RPL39P16 RPL39P28 RPL4
RPL41 RPL5 RPL5P21 RPL5P6 RPL6 RPL6P16 RPL6P21 RPL6P23 RPL6P31 RPL7 RPL7A RPL7AP40 RPL7AP56 RPL7AP6 RPL7AP61 RPL7AP62 RPL7AP74 RPL7L1 RPL7L1P21 RPL7P20 RPL7P23 RPL7P25 RPL7P33 RPL7P36 RPL7P4
RPL7P50 RPL7P6 RPL7P60 RPL8 RPL8P5 RPL9 RPL9P11 RPL9P19 RPL9P27 RPL9P33 RPLP0 RPLP0P2 RPLP0P7 RPLP1 RPLP1P10 RPLP1P9 RPLP2 RPLP2P4 RPN1 RPN2 RPP14 RPP21 RPP25L RPP30 RPP38
RPP40 RPPH1 RPRD1A RPRD1B RPRD2 RPRM RPS10 RPS10-NUDT3 RPS10P31 RPS11 RPS11P1 RPS11P5 RPS11P7 RPS12 RPS12P12 RPS12P2 RPS12P20 RPS12P5 RPS13 RPS13P4 RPS13P8 RPS14 RPS15 RPS15A RPS15AP1
RPS15AP11 RPS15AP16 RPS15AP17 RPS15AP29 RPS16 RPS16P2 RPS16P3 RPS17 RPS17P7 RPS18 RPS18P8 RPS19 RPS2 RPS20 RPS20P25 RPS21 RPS21-DT RPS23P5 RPS24 RPS24P5 RPS25 RPS26 RPS26P27 RPS26P59 RPS27
RPS27A RPS27AP11 RPS27AP19 RPS27AP2 RPS27L RPS28 RPS29 RPS2P10 RPS2P19 RPS2P36 RPS3 RPS3A RPS3AP18 RPS3AP20 RPS3AP24 RPS3AP3 RPS3AP32 RPS3P4 RPS3P5 RPS4X RPS4XP10 RPS4XP12 RPS4XP15 RPS4XP16 RPS4XP6
RPS4Y1 RPS5 RPS5P3 RPS5P5 RPS6 RPS6KA1 RPS6KA2 RPS6KA3 RPS6KA5 RPS6KB1 RPS6KB2 RPS6KC1 RPS6KL1 RPS7 RPS7P5 RPS8 RPS8P7 RPS9 RPSA RPSAP10 RPSAP18 RPSAP20 RPSAP31 RPSAP40 RPSAP54
RPSAP72 RPSAP74 RPTOR RPUSD2 RPUSD3 RRAD RRAGA RRAGB RRAGC RRAGC-DT RRAGD RRAS RRAS2 RRBP1 RREB1 RRM1 RRM2 RRM2B RRN3 RRP1 RRP12 RRP15 RRP1B RRP7BP RRP8
RRP9 RRS1 RRS1-DT RSAD1 RSAD2 RSBN1 RSBN1L RSF1 RSKR RSL1D1 RSL24D1 RSPH1 RSPH1-DT RSPH14 RSPH3 RSPH4A RSPH6A RSPO2 RSPRY1 RSRC1 RSRC2 RSRP1 RSU1 RTBDN RTCA
RTCB RTEL1 RTEL1-TNFRSF6B RTEL1P1 RTF1 RTF2 RTKN RTKN2 RTL9 RTN1 RTN3 RTN4 RTN4R RTP4 RTRAF RTTN RUBCN RUBCNL RUFY1 RUFY2 RUFY3 RUFY4 RUMY1 RUNDC1 RUNX1T1
RUNX2 RUNX3 RUSC1 RUSC1-AS1 RUSC2 RUSF1 RUSF1-DT RUVBL1 RUVBL1-AS1 RUVBL2 RWDD1 RWDD2A RWDD3 RWDD3-DT RWDD4 RXFP1 RXRA RXRB RXYLT1 RXYLT1-AS1 RYR1 RYR2 RYR3 RYR3-DT S100A1
S100A10 S100A11 S100A11P9 S100A12 S100A13 S100A14 S100A2 S100A4 S100A5 S100A6 S100A7P1 S100B S100PBP S100Z S1PR1 SAA1 SAA4 SAAL1 SAC3D1 SACK1A SACK1A-AS1 SACK1B SACK1D SACK1E SACK1F
SACK1G SACK1H SACM1L SACS SAE1 SAFB SAFB2 SAG SAILR SALL4P5 SAMD10 SAMD11 SAMD13 SAMD14 SAMD15 SAMD3 SAMD4A SAMD4B SAMD8 SAMHD1 SAMM50 SAMM50P1 SAMSN1 SAMSN1-AS1 SAMTOR
SANBR SAP130 SAP18 SAP18P3 SAP30 SAP30-DT SAP30BP SAP30L SAPCD1 SAR1A SAR1B SARAF SARM1 SARNP SARS1 SARS2 SART1 SART3 SASH1 SASS6 SAT1 SAT1-DT SAT2 SATB1 SATB2
SATB2-AS1 SAV1 SAXO1 SAXO2 SAXO3 SAXO4 SAXO5 SAXO6 SBDSP1 SBF1 SBF2 SBF2-AS1 SBK3 SBNO1 SBNO1-AS1 SBNO2 SBSPON SC5D SCAANT1 SCAF1 SCAF11 SCAF8 SCAI SCAMP1 SCAMP1-AS1
SCAMP2 SCAMP3 SCAMP4 SCAMP5 SCAND1 SCAND3 SCAP SCARA5 SCARB1 SCARB2 SCARF1 SCARNA12 SCARNA13 SCARNA15 SCARNA16 SCARNA17 SCARNA2 SCAT8 SCCPDH SCD5 SCFD1 SCFD2 SCG3 SCG5 SCIMP
SCIN SCIRT SCLT1 SCLY SCMH1 SCMH1-DT SCML2 SCML4 SCN1B SCN3B SCN4A SCN4B SCN8A SCN9A SCNN1A SCNN1B SCNN1D SCNN1G SCO1 SCO2 SCOC SCP2 SCPEP1 SCRIB SCRN2
SCRN3 SCRT1 SCTR SCUBE1 SCUBE1-AS2 SCX SCYL1 SCYL2 SCYL2P1 SCYL3 SDAD1 SDAD1P1 SDC1 SDC3 SDC4 SDCBP SDCBP2 SDCBP2-AS1 SDCCAG8 SDE2 SDF2 SDF2L1 SDF4 SDHA SDHAF1
SDHAF2 SDHAF3 SDHAF4 SDHAP2 SDHAP4 SDHB SDHC SDHD SDK1 SDK2 SDR16C5 SDR16C6P SDR39U1 SDSL SEC11A SEC13 SEC14L1 SEC14L2 SEC14L4 SEC16A SEC1P SEC22A SEC22B SEC22C SEC23A
SEC23B SEC23IP SEC24A SEC24C SEC24D SEC31A SEC31B SEC61A1 SEC61A2 SEC61B SEC61G SEC61G-DT SEC62 SEC63 SECISBP2 SECISBP2L SECTM1 SEH1L SEL1L SEL1L2 SEL1L3 SELE SELENBP1 SELENOF SELENOH
SELENOI SELENOK SELENOM SELENON SELENOO SELENOOLP SELENOP SELENOS SELENOV SELENOW SELPLG SEMA3A SEMA3B SEMA3C SEMA3D SEMA3F SEMA4A SEMA4B SEMA4C SEMA4D SEMA4G SEMA5A SEMA5A-AS1 SEMA5B SEMA6A
SEMA6A-AS1 SEMA6A-AS2 SEMA6B SEMA6C SENCR SENP1 SENP2 SENP3 SENP5 SENP6 SENP7 SENP8 SEPSECS SEPTIN1 SEPTIN10 SEPTIN11 SEPTIN2 SEPTIN4 SEPTIN4-AS1 SEPTIN5 SEPTIN7 SEPTIN7-DT SEPTIN7P10 SEPTIN7P13 SEPTIN7P2
SEPTIN9 SEPTIN9-DT SERAC1 SERBP1 SERF2 SERGEF SERHL SERINC1 SERINC2 SERINC3 SERINC4 SERINC5 SERP1 SERPINA1 SERPINA2 SERPINA4 SERPINA5 SERPINA9 SERPINB1 SERPINB2 SERPINB6 SERPINB8 SERPINB8P1 SERPINE1 SERPINE2
SERPINE3 SERPINF1 SERPING1 SERPINH1 SERPINI1 SERTAD1 SERTAD2 SERTAD3 SERTAD3-AS1 SESN1 SESN3 SESTD1 SET SETBP1 SETBP1-DT SETD1A SETD1B SETD2 SETD3 SETD4 SETD5 SETD6 SETD9 SETDB2 SETMAR
SETX SEZ6 SF1 SF3A1 SF3A2 SF3A3 SF3A3P1 SF3B1 SF3B2 SF3B3 SF3B4 SF3B5 SF3B6 SFI1 SFMBT1 SFMBT2 SFPQ SFR1 SFRP5 SFSWAP SFT2D1 SFT2D2 SFT2D3 SFTA2 SFTPB
SFTPC SFXN1 SFXN2 SFXN4 SFXN5 SGCA SGCD SGCE SGCZ SGF29 SGIP1 SGK1 SGK3 SGMS1 SGMS2 SGO1 SGO2 SGPL1 SGPP1 SGPP2 SGSH SGSM1 SGSM2 SGSM3 SGTA
SH2B1 SH2B3 SH2D2A SH2D3A SH2D3C SH2D4A SH2D5 SH2D6 SH2D7 SH3BGRL SH3BGRL3 SH3BP1 SH3BP2 SH3BP4 SH3BP5 SH3BP5L SH3GL1 SH3GLB1 SH3GLB2 SH3PXD2B SH3RF1 SH3RF2 SH3TC1 SHANK1 SHANK2
SHARPIN SHBG SHC1 SHC2 SHC4 SHD SHFL SHH SHISA5 SHISA7 SHISAL2B SHKBP1 SHLD1 SHLD2 SHLD3 SHMT1 SHMT2 SHOC1 SHOC2 SHPK SHPRH SHQ1 SHROOM1 SHROOM3 SHTN1
SI SIAE SIAH1 SIAH2 SIDT1 SIDT2 SIGIRR SIGLEC12 SIGLEC15 SIGLEC17P SIGLEC6 SIGLEC9 SIGLECL1 SIK2 SIK3 SIKE1 SIL1 SIN3A SIN3B SINHCAF SIPA1 SIPA1L1 SIPA1L2 SIPA1L3 SIRAL2
SIRPA SIRPB1 SIRPB2 SIRPB3P SIRPG SIRPG-AS1 SIRT1 SIRT2 SIRT3 SIRT6 SIRT7 SIVA1 SIX1 SIX4 SIX5 SKA1 SKA2 SKA3 SKAP1 SKAP2 SKI SKIC2 SKIC3 SKIC8 SKIDA1
SKIL SKP1 SKP2 SLA SLAIN1 SLAMF1 SLAMF8 SLBP SLC10A4 SLC10A7 SLC11A1 SLC11A2 SLC12A1 SLC12A3 SLC12A4 SLC12A5 SLC12A6 SLC12A7 SLC12A8 SLC12A9 SLC12A9-AS1 SLC13A3 SLC13A4 SLC13A5 SLC14A1
SLC14A2 SLC15A3 SLC15A4 SLC16A1 SLC16A10 SLC16A11 SLC16A12 SLC16A13 SLC16A14 SLC16A3 SLC16A5 SLC16A6 SLC16A7 SLC17A3 SLC17A4 SLC17A5 SLC17A7 SLC17A9 SLC18A1 SLC18A2-AS1 SLC18B1 SLC19A1 SLC19A2 SLC19A3 SLC1A2-AS1
SLC1A2-AS2 SLC1A3 SLC1A4 SLC1A5 SLC1A6 SLC1A7 SLC20A1 SLC20A2 SLC22A1 SLC22A14 SLC22A15 SLC22A16 SLC22A20P SLC22A3 SLC22A4 SLC22A5 SLC22A9 SLC23A1 SLC23A2 SLC24A1 SLC24A3 SLC24A4 SLC25A1 SLC25A10 SLC25A11
SLC25A12 SLC25A13 SLC25A16 SLC25A17 SLC25A18 SLC25A19 SLC25A20 SLC25A21 SLC25A22 SLC25A23 SLC25A24 SLC25A25 SLC25A26 SLC25A27 SLC25A28 SLC25A29 SLC25A3 SLC25A32 SLC25A33 SLC25A35 SLC25A36 SLC25A37 SLC25A38 SLC25A39 SLC25A4
SLC25A42 SLC25A44 SLC25A45 SLC25A46 SLC25A48 SLC25A5 SLC25A5-AS1 SLC25A51 SLC25A53 SLC25A5P5 SLC25A6 SLC26A11 SLC26A2 SLC26A3 SLC26A4 SLC26A6 SLC26A7 SLC26A8 SLC27A1 SLC27A3 SLC27A4 SLC27A5 SLC27A6 SLC28A2-AS1 SLC29A1
SLC29A3 SLC29A4 SLC2A1 SLC2A1-DT SLC2A10 SLC2A11 SLC2A13 SLC2A14 SLC2A3 SLC2A4 SLC2A4RG SLC2A5 SLC2A8 SLC2A9 SLC30A1 SLC30A3 SLC30A4 SLC30A5 SLC30A6 SLC30A6-DT SLC30A7 SLC30A9 SLC31A1 SLC33A1 SLC33A2
SLC34A1 SLC35A1 SLC35A2 SLC35A3 SLC35A4 SLC35A5 SLC35B1 SLC35B2 SLC35B3 SLC35C1 SLC35D1 SLC35D4 SLC35E1 SLC35E2B SLC35E3 SLC35E4 SLC35F2 SLC35F3 SLC35F4 SLC35F5 SLC35F6 SLC35G2 SLC35G6 SLC35H1 SLC36A1
